GOBP_GLYCEROLIPID_CATABOLIC_PROCESS
Mus musculus, MSigDB 2026.2.Mm, GO biological process

glycerolipid catabolic process

Exact source: GO:0046503

Members (76):
- Aadac (arylacetamide deacetylase)
- Abhd12 (abhydrolase domain containing 12)
- Abhd12b (abhydrolase domain containing 12B)
- Abhd16a (abhydrolase domain containing 16A)
- Abhd16b (abhydrolase domain containing 16B)
- Abhd2 (abhydrolase domain containing 2)
- Abhd5 (abhydrolase domain containing 5)
- Abhd6 (abhydrolase domain containing 6)
- Apoa2 (apolipoprotein A-II)
- Apoa4 (apolipoprotein A-IV)
- Apoa5 (apolipoprotein A-V)
- Apob (apolipoprotein B)
- Apoc1 (apolipoprotein C-I)
- Apoc2 (apolipoprotein C2)
- Apoc3 (apolipoprotein C-III)
- Apoh (apolipoprotein H)
- Ces1d (carboxylesterase 1D)
- Cps1 (carbamoyl-phosphate synthetase 1)
- Dagla (diacylglycerol lipase, alpha)
- Daglb (diacylglycerol lipase, beta)
- Ddhd2 (DDHD domain containing 2)
- Dgkd (diacylglycerol kinase, delta)
- Enpp2 (ectonucleotide pyrophosphatase/phosphodiesterase 2)
- Faah (fatty acid amide hydrolase)
- Fabp4 (fatty acid binding protein 4, adipocyte)
- Fgf21 (fibroblast growth factor 21)
- Gdpd1 (glycerophosphodiester phosphodiesterase domain containing 1)
- Gdpd3 (glycerophosphodiester phosphodiesterase domain containing 3)
- Gpcpd1 (glycerophosphocholine phosphodiesterase 1)
- Gpihbp1 (GPI-anchored HDL-binding protein 1)
- Gpld1 (glycosylphosphatidylinositol specific phospholipase D1)
- Inpp5f (inositol polyphosphate-5-phosphatase F)
- Ldlr (low density lipoprotein receptor)
- Lipc (lipase C, hepatic type)
- Lipe (lipase E, hormone sensitive type)
- Lipg (lipase G, endothelial type)
- Lpl (lipoprotein lipase)
- Lypla2 (lysophospholipase 2)
- Mgll (monoglyceride lipase)
- Pak4 (p21 (RAC1) activated kinase 4)
- Pemt (phosphatidylethanolamine N-methyltransferase)
- Pik3cg (phosphatidylinositol-4,5-bisphosphate 3-kinase catalytic subunit gamma)
- Pla2g10 (phospholipase A2, group X)
- Pla2g15 (phospholipase A2, group XV)
- Pla2g4a (phospholipase A2, group IVA (cytosolic, calcium-dependent))
- Pla2g4b (phospholipase A2, group IVB (cytosolic))
- Pla2g4c (phospholipase A2, group IVC (cytosolic, calcium-independent))
- Pla2g4d (phospholipase A2, group IVD)
- Pla2g4e (phospholipase A2, group IVE)
- Pla2g4f (phospholipase A2, group IVF)
- Pla2g5 (phospholipase A2, group V)
- Pla2g6 (phospholipase A2, group VI)
- Pla2g7 (phospholipase A2, group VII (platelet-activating factor acetylhydrolase, plasma))
- Plb1 (phospholipase B1)
- Plcb1 (phospholipase C, beta 1)
- Plcb3 (phospholipase C, beta 3)
- Plcg1 (phospholipase C, gamma 1)
- Plin1 (perilipin 1)
- Plin5 (perilipin 5)
- Pnlip (pancreatic lipase)
- Pnliprp1 (pancreatic lipase related protein 1)
- Pnliprp2 (pancreatic lipase-related protein 2)
- Pnpla1 (patatin-like phospholipase domain containing 1)
- Pnpla2 (patatin-like phospholipase domain containing 2)
- Pnpla3 (patatin-like phospholipase domain containing 3)
- Pnpla5 (patatin-like phospholipase domain containing 5)
- Pnpla7 (patatin-like phospholipase domain containing 7)
- Pnpla8 (patatin-like phospholipase domain containing 8)
- Ppp1ca (protein phosphatase 1 catalytic subunit alpha)
- Prdx6 (peroxiredoxin 6)
- Prdx6b (peroxiredoxin 6B)
- Prkaca (protein kinase, cAMP dependent, catalytic, alpha)
- Scarb1 (scavenger receptor class B, member 1)
- Smpd4 (sphingomyelin phosphodiesterase 4)
- Sorl1 (sortilin-related receptor, LDLR class A repeats-containing)
- Synj1 (synaptojanin 1)
